GO0045931 positive regulation of mitotic cell cycle
Homo sapiens, miEAA, miRWalk GO mature

microRNAs (95):
hsa-let-7a-5p hsa-let-7b-5p hsa-let-7d-5p hsa-let-7e-5p hsa-let-7f-5p hsa-miR-1-3p hsa-miR-100-5p hsa-miR-101-3p hsa-miR-103a-3p hsa-miR-106a-5p hsa-miR-106b-5p hsa-miR-10a-5p hsa-miR-122-5p hsa-miR-1226-3p hsa-miR-1229-3p hsa-miR-124-3p hsa-miR-1245a hsa-miR-125a-5p hsa-miR-125b-2-3p hsa-miR-125b-5p hsa-miR-1260b hsa-miR-128-3p hsa-miR-1301-3p hsa-miR-130a-3p hsa-miR-132-3p
hsa-miR-141-3p hsa-miR-143-3p hsa-miR-145-5p hsa-miR-146a-5p hsa-miR-148a-3p hsa-miR-149-5p hsa-miR-155-5p hsa-miR-15a-5p hsa-miR-16-5p hsa-miR-17-3p hsa-miR-17-5p hsa-miR-183-5p hsa-miR-18a-5p hsa-miR-18b-5p hsa-miR-192-5p hsa-miR-193b-3p hsa-miR-196a-5p hsa-miR-200c-3p hsa-miR-203a-3p hsa-miR-204-5p hsa-miR-20a-5p hsa-miR-212-3p hsa-miR-215-5p hsa-miR-222-3p hsa-miR-23a-3p
hsa-miR-23b-3p hsa-miR-24-2-5p hsa-miR-24-3p hsa-miR-25-3p hsa-miR-26b-5p hsa-miR-296-3p hsa-miR-29c-5p hsa-miR-30c-5p hsa-miR-31-5p hsa-miR-32-5p hsa-miR-320a-3p hsa-miR-324-3p hsa-miR-328-3p hsa-miR-335-5p hsa-miR-346 hsa-miR-361-5p hsa-miR-3620-3p hsa-miR-365a-3p hsa-miR-375-3p hsa-miR-3929 hsa-miR-421 hsa-miR-423-3p hsa-miR-425-5p hsa-miR-484 hsa-miR-500a-5p
hsa-miR-504-5p hsa-miR-505-3p hsa-miR-505-5p hsa-miR-520c-3p hsa-miR-532-3p hsa-miR-542-3p hsa-miR-590-3p hsa-miR-605-5p hsa-miR-615-3p hsa-miR-663a hsa-miR-7-5p hsa-miR-708-5p hsa-miR-744-5p hsa-miR-769-5p hsa-miR-877-3p hsa-miR-877-5p hsa-miR-92a-3p hsa-miR-93-3p hsa-miR-93-5p hsa-miR-98-5p
